clathrin-coated endocytic vesicle membrane
Homo sapiens, Harmonizome dataset COMPARTMENTS Text-mining Protein Localization Evidence Scores

The lipid bilayer surrounding a clathrin-coated endocytic vesicle. (Gene Ontology, GO_0030669)

Set type: cellular component
Association: protein-cellular component associations from automated text-mining of biomedical literature
Measurement: association by text-mining

Genes (98):
- AKAP13 (A-kinase anchoring protein 13)
- HAS1 (hyaluronan synthase 1)
- MYO1G (myosin IG)
- KRT38 (keratin 38)
- SNAP91 (synaptosome associated protein 91)
- AP2M1 (adaptor related protein complex 2 subunit mu 1)
- AP1M2 (adaptor related protein complex 1 subunit mu 2)
- HLA-A (major histocompatibility complex, class I, A)
- AP2B1 (adaptor related protein complex 2 subunit beta 1)
- KRT36 (keratin 36)
- DNAJC6 (DnaJ heat shock protein family (Hsp40) member C6)
- UGT2B17 (UDP glucuronosyltransferase family 2 member B17)
- STON2 (stonin 2)
- SUPT20H (SPT20 homolog, SAGA complex component)
- KRT37 (keratin 37)
- ATP6AP1 (ATPase H+ transporting accessory protein 1)
- ARHGAP45 (Rho GTPase activating protein 45)
- A2M (alpha-2-macroglobulin)
- HIP1 (huntingtin interacting protein 1)
- NAV2 (neuron navigator 2)
- GAK (cyclin G associated kinase)
- EPN1 (epsin 1)
- TF (transferrin)
- DHX9 (DExH-box helicase 9)
- AAK1 (AP2 associated kinase 1)
- EPS15 (epidermal growth factor receptor pathway substrate 15)
- AMPH (amphiphysin)
- TFAP2A (transcription factor AP-2 alpha)
- ABCB11 (ATP binding cassette subfamily B member 11)
- HLA-C (major histocompatibility complex, class I, C)
- LDLRAP1 (low density lipoprotein receptor adaptor protein 1)
- DHX36 (DEAH-box helicase 36)
- SLC9B2 (solute carrier family 9 member B2)
- TFRC (transferrin receptor)
- CERS2 (ceramide synthase 2)
- NECAP1 (NECAP endocytosis associated 1)
- SYNJ1 (synaptojanin 1)
- CD4 (CD4 molecule)
- TXNDC17 (thioredoxin domain containing 17)
- LY9 (lymphocyte antigen 9)
- DDX56 (DEAD-box helicase 56)
- ERVW-1 (endogenous retrovirus group W member 1, envelope)
- PDCD6IP (programmed cell death 6 interacting protein)
- TGOLN2 (trans-golgi network protein 2)
- SPAM1 (sperm adhesion molecule 1)
- GLB1 (galactosidase beta 1)
- PRB3 (proline rich protein BstNI subfamily 3)
- TSPAN7 (tetraspanin 7)
- UTY (ubiquitously transcribed tetratricopeptide repeat containing, Y-linked)
- DAB2 (DAB adaptor protein 2)
- RD3 (RD3 regulator of GUCY2D)
- PDGFB (platelet derived growth factor subunit B)
- SLC6A4 (solute carrier family 6 member 4)
- HPCA (hippocalcin)
- ADRB2 (adrenoceptor beta 2)
- HYAL1 (hyaluronidase 1)
- SLC2A8 (solute carrier family 2 member 8)
- SOS1 (SOS Ras/Rac guanine nucleotide exchange factor 1)
- DDX1 (DEAD-box helicase 1)
- PIP5K1C (phosphatidylinositol-4-phosphate 5-kinase type 1 gamma)
- SLC2A12 (solute carrier family 2 member 12)
- NTSR1 (neurotensin receptor 1)
- CDK20 (cyclin dependent kinase 20)
- PIP4K2A (phosphatidylinositol-5-phosphate 4-kinase type 2 alpha)
- DVL2 (dishevelled segment polarity protein 2)
- CD207 (CD207 molecule)
- PCLO (piccolo presynaptic cytomatrix protein)
- NEUROG1 (neurogenin 1)
- RTN1 (reticulon 1)
- ST8SIA2 (ST8 alpha-N-acetyl-neuraminide alpha-2,8-sialyltransferase 2)
- TFIP11 (tuftelin interacting protein 11)
- HSPA8 (heat shock protein family A (Hsp70) member 8)
- FURIN (furin, paired basic amino acid cleaving enzyme)
- C19orf48P (chromosome 19 open reading frame 48, pseudogene)
- ALB (albumin)
- GLA (galactosidase alpha)
- DRD3 (dopamine receptor D3)
- DRD4 (dopamine receptor D4)
- CYP1A2 (cytochrome P450 family 1 subfamily A member 2)
- ARF5 (ARF GTPase 5)
- ARF4 (ARF GTPase 4)
- GP2 (glycoprotein 2)
- NT5C1A (5'-nucleotidase, cytosolic IA)
- KCNJ4 (potassium inwardly rectifying channel subfamily J member 4)
- PICALM (phosphatidylinositol binding clathrin assembly protein)
- NTS (neurotensin)
- IL4R (interleukin 4 receptor)
- CD19 (CD19 molecule)
- CD80 (CD80 molecule)
- ARRB1 (arrestin beta 1)
- HIP1R (huntingtin interacting protein 1 related)
- PER3 (period circadian regulator 3)
- ARF6 (ARF GTPase 6)
- SH2D1A (SH2 domain containing 1A)
- PCSK6 (proprotein convertase subtilisin/kexin type 6)
- MSMB (microseminoprotein beta)
- HCFC1 (host cell factor C1)
- AMPD2 (adenosine monophosphate deaminase 2)
